# mental depression

Organism: Homo sapiens
Source: Harmonizome dataset GWASdb SNP-Disease Associations
Set type: disease
Association: gene-disease associations by manual GWAS curation
Measurement: genetic association by data aggregation from genome-wide association and other genetic association studies

Genes (876):
MYRF FADS1 UST FADS2 WDFY4 GIT2 AGBL1 SACM1L RORA SPARC NAALADL2 MTMR10 ELOVL2 RBFOX1 PCLO TRIM26 RGL1 ITIH3 GRIK2 DMD KIF13B VGLL4 MYO18B CUX1 SETBP1
DRC1 EFCAB11 OXTR CCSER1 MYO9A MTMR6 HRH4 AUTS2 BPIFB6 RAB3IL1 CSMD1 SLC27A1 ZDHHC14 TPD52 IL11 CACNB2 MAGI2 GPHN ANKS1B EIF3F IFT88 SMG6 TENM4 IFRD1 KIF26B
PAX6-AS1 NPAS3 NRXN1 FAF1 OPA3 DIRC3 MIR137HG CDH13 PCSK5 GARNL3 CCND3 PTPRG GRM8 MAP7 CDH8 SACS FLJ33534 EMP2 NCOA2 ASIC2 RAB10 SENP8 HDAC9 ROBO2 MOXD1
DNAH8 NXPH1 PRR11 CREB5 CSMD2 WDR7 PIEZO2 ADAM12 MICU3 C4orf17 HECTD4 ALCAM GRAMD2A WWOX COL4A3 DOCK2 RSPO3 DDX50 FARP1 UNC13C CAMTA1 FKBP5 ANKDD1B FAN1 WIPF1
ADRA1A JPH3 CCR9 ST3GAL1 NAV2 STON2 CSE1L SLC35F2 POC5 TMEM132D MACROD2 SYCE1 RYR2 LSM14A ZFHX3 CCDC6 QSOX1 BAALC PRKCA DDX21 CACNA1S INIP SLIT2 KCNQ3 SERPINB13
ECE1 PRKN CDH4 TMEM209 TEX35 HERPUD2 CARD18 PDE3A ARFGEF2 MROH2B SHROOM3 ANKS1A LPP PDXDC1 ZNF626 VPS54 SERPINB4 NR5A2 RASA3 KIFBP ZNF343 MLIP BCL2A1 HOMER1 ITPR1
CATSPERB LARGE1 HS6ST3 N4BP2 IFT122 FAM222A TSHZ1 ARHGAP24 ESRRG SCD SAMD7 EIF4E3 DUOX1 PEX5L LTBP1 HS3ST4 PLEKHD1 CDH23 SLC39A9 RIMBP2 SNX30 ASTN2 KIRREL3 ENPP6 C3
SUN5 BANF2 CNNM2 TRHR PRICKLE1 GALNT14 KANK1 MARCHF10 FHIT NTRK3 GLI2 XKR4 ADAMTS17 UGT2A3 TIAM2 PHF21B ANK3 PSAT1 CCNJL SASH1 KCNJ6 TLK1 KCNH1 GIGYF1 PDE10A
COL22A1 GPR158 KIAA0040 KCNMA1 KCND3 ANTXR1 EIF2S1 SYNE1 FOXP1 TRAPPC9 GPC6 UOX LOXL2 SLC35E1 STXBP4 TTYH2 ITPR2 TMEM108 ATP11A IARS2 CHL1 OPCML MIPOL1 PARD3B ENTREP2
DYNC2LI1 LINC00578 CD109 DLG2 CDHR3 TFB1M POLR1H PPEF2 RHO NADK2 OR52B6 THAP8 H1-8 SERPINB11 CYP3A43 ATXN1 AS3MT NT5C2 NFIB GMDS DSCAM SCAMP1 PCP4 CDKN2B-AS1 MYT1
EPHX2 BECN1 PLEKHG3 BICC1 MASP1 BTN2A2 PBRM1 MYO10 EXTL2 ERG SYNE3 MINDY3 CCDC82 SH3GL2 DENND2B PRRC2B SLC25A46 COL26A1 FAM107B SLC6A6 DPH5 SLC5A8 NEK4 STK33 RAP1B
PTPRK EXT1 ZNF618 NALF1 LHFPL2 MBD4 SLC9A9 PREX2 PTPRF SKAP1 GLT8D1 ADAMTSL1 SP2 A2ML1 MSI2 ABLIM1 ADAMTS16 GNL3 ABCA8 EFCAB12 TOX3 OSBPL7 MYSM1 CACNB4 NKAIN1
GALNT17 FAM135B NREP FAM184A ZNF582 TMEM232 LINC00507 SPCS1 ITIH1 CBX1 SNX11 NFE2L1 ADARB2 SLIT1 CERS6 ST6GALNAC3 CGNL1 GRIA1 SAMM50 SCFD2 NAA16 KIF16B PKP4 LAMA3 DPEP1
KCNIP1 EPC1 FGF14 CACNA1A COPZ2 NTM CAMK1D ARFGEF3 MSRA RIMS3 IL2RB CACNA1C DDHD1 KC6 TNFRSF21 OR6C74 STOX1 CTSC HOXD3 RPRD2 TCF4 LOC643542 MUCL3 CSGALNACT1 CTBP2
VPS25 ZNF71 TG DTNA BEAN1 SH3GLB1 JAK2 FYCO1 ZNF385B RBMS3 KCNAB1 KLHL32 ABCA6 YWHAE ITGA11 MAVS N4BP2L2 ARID1B PRKCH SMOC2 ENOX1 DHX37 VANGL1 PLIN1 CDK14
PACRG STEAP3 REV1 ZBBX USP10 RSU1 PPP4R1 MAML2 RPTOR VCAM1 CPSF6 HIVEP2 PTN EIF5B RAD54L2 DLGAP1 SYT1 C5orf15 NELL1 MAPRE2 CCAR1 RND2 AOX2P RERE SNTG2
DNM3 BRCA2 FRMD6 MAGI1 KIF1A COL11A1 FNDC3B ARHGAP44 SYNDIG1 RAB3GAP1 ITIH5 CNTNAP5 PFKFB4 BRCA1 JCAD BRD2 PALS2 NBR1 TXNDC9 PAPLN HABP2 ANO4 ARHGEF26-AS1 MCM6 LRP1B
RNF24 RBMS1 ATP6V1B2 ANKRD27 SYNRG SLC35G1 NSMCE2 U2AF2 MAP3K19 SLC15A2 PGCKA1 LIPC EEFSEC SNX29 PLA2G5 ITIH2 ZRANB3 GFRA1 NBR2 USH2A LRRC3C MUSK SP4 DPY19L2P1 MEGF9
RAPGEF5 ADAMTS19 EFNB2 SLC60A1 LDLRAD4 FGFBP1 TENM2 PLCB1 HAGLR ABCD2 PSD3 PCSK6 PDE4D CLIP4 ETV6 GNAI3 GRM7 DMTF1 GMPR RTN1 TMEM243 TOP6BL WDR54 PLEK2 PPP2R2B
SHC4 FBXL18 KIF21B PALB2 ZNF804A LMBR1L LINC02694 CCBE1 KCNIP4 MKLN1 EGFLAM NUGGC IFNLR1 SEL1L2 SEMA3A KCNH5 DMRT1 ACSS3 APOO SLC4A4 MUC22 KMT2A GRIK1 GALM DVL3
ZMIZ1 SNORC ZZEF1 MRM2 ZCCHC14 MAD1L1 ABCB4 SLC35D4 LINC00240 ATXN7L2 TVP23C PARP15 ADCY3 SLC7A10 GRIN2A LY86 NEURL1 PRPF3 CLEC17A PRKCE EDARADD SLC25A21 FAT4 HDAC4 TRPS1
AK8 CRLF1 ETV5 LY6G6D RYR3 TNS3 NOL4 NEBL EXOC6 PROM1 C3orf70 KIAA1217 PRKAG1 CNTN5 RGS17 GDA FSTL5 DDN MTRF1L MAP3K15 ANO6 GRIP1 CNTNAP2 ANPEP KLHL29
ZFPM2 OTUB1 SDK1 MPO ITIH4 UGT2A1 FRMD4A PTPRR PLEKHA7 SLC13A3 CYP39A1 GOPC COX8A LINC00687 RUNX1 SH3PXD2A ZNF664-RFLNA C8A CHST11 MDGA1 PTPRD STAB1 PPFIA2 PRRC2A UGT2B4
GRID2 ALK IGSF21 NAA40 FTO MACROD1 CLLU1 LMAN2L C1GALT1 TTC7A RFTN1 FRAS1 VAV1 PLB1 WWC1 LOC100505920 WRN CUL5 TNFAIP8 TPO ADAMTS15 NGF ERO1B VAV3 LATS2
IRAG1 MARK2 ANKFN1 GRB14 LINC01621 ZCCHC7 HTR7 LPO WWC2 NEFM DOCK6 JAGN1 CACNA1D LOC283194 ZNF333 SLC6A1 TBXAS1 JPH2 CMYA5 ABTB3 NLGN4X PDK4 MEGF11 WDFY3-AS2 RELN
APP PPA2 SACK1F FHOD1 TXNRD3 TBK1 PTK2B APBB2 SIAE GSTZ1 DGKH MYH16 CYP19A1 GZMK REEP1 CADPS PTCHD1 TIAM1 TRANK1 CDC20B CWF19L1 YIPF7 SEMA3D GABRR3 COL24A1
SV2B ZC3H6 ADAM19 DCBLD1 TCTN3 GPRIN3 NKAIN2 FLJ16171 MAPK10 SYN3 C1S CRLS1 FBP1 ALDH18A1 PSMB9 MROH2A TARBP1 SEMA5A KLF7 GUCY2GP HIVEP3 NLRP5 PRKG1 DNAH5 BABAM2
NAT1 SCD5 LRFN5 ACSL1 NRIP1 ADCY9 SNX4 RERG SSBP3 NIBAN1 CDH12 PDE7B LSAMP ABI3BP CDO1 XDH STX8 CLEC4M PCDHGA2 LHFPL3 EPB41L3 EIF2B5 DAB1 PC RGS7
EEA1 LONRF1 PTPRM RIPK2 CCDC85A FRMPD1 CNIH3 CTR9 ABR BBS4 SATB2 MBP CELF4 SMARCD2 ARSB LHPP OR51B5 NFIA SGPP2 SLC37A1 ZNF385D BAZ1A FLJ40288 CETP ZKSCAN4
OSBPL11 LPCAT1 TNFSF11 PROX1-AS1 KIF13A HLA-DQA1 SORCS1 ADAMTSL3 CLYBL PURG TCN2 GSDMC SLFN13 DNAH17 PRSS16 PTPRT TRIM2 GALNTL6 SHISA6 GRID1 ZNF532 BFSP2 LGSN SYK VPS13D
COL23A1 FHOD3 LAMA2 SRGAP3 ZNF282 CDK10 PDSS2 NRXN3 RHEB LOC100506944 SLC24A2 DHX33 BACH2 DERL2 PLCXD2 CPT1A LOC339862 GUCY1A2 PHF7 PLCG1 ZHX3 UBE2Z PIEZO1 FAM114A1 MCM3AP
RASIP1 AFG2A GNA14 ZSCAN12 BCR AGBL4 MIS12 IZUMO1 LINC03033 FUT2 SRRM4 TRHDE EPHB6 FOXN3 TMED7 GMEB2 NRF1 MSANTD1 DLST PLD2 LOC100506207 MBNL2 CCDC81 RAD51B TLL2
GLIS3 TEX10 CCDC141 MARCHF1 COL14A1 STIMATE-MUSTN1 NT5DC1 KBTBD2 ZNF12 COG2 ZNF592 GABRG3 PDE6A MUSTN1 HULC CTNNA3 TUBGCP3 FRMD4B UBR5 OSBPL10 GRIA3 AKR1C3 DHDH SEC11A EFCAB6
PCCA SFMBT1 CARD11 CD44 NPR3 HYCC1 SRSF11 CYP2C9 SPTLC1 COLEC12 ZMYND8 TRPC4AP CD300LB IMMP2L ZNF214 RXRG CNTN3 CRYGA USP34 ZNF521 CPLX1 STAU2 MYO3A CTDP1 RECQL
NTF3 SACK1E MYH7B CNTN4 PRKAA1 TTBK2 DEF8 PTPRO AMPD3 NCALD RGS22 RREB1 SLC36A1 OPRM1 TRPM3 TBC1D21 ADGRL2 AFF2 CDAN1 GATA5 TMEM138 CYB561A3 DISC1 ENPEP PIP4K2A
CRYBG1

Link: http://jjwanglab.org/gwasdb/gwasdb2/gwasdb2/go_trait/DOID:1596
